Compound: PD228503
Species: Homo sapiens
Database: Probes & Drugs

Targets (4):
- CYP1A2 (cytochrome P450 family 1 subfamily A member 2): biochemical pActivity 4.55
- CYP2C19 (cytochrome P450 family 2 subfamily C member 19): biochemical pActivity 4.7
- CYP3A4 (cytochrome P450 family 3 subfamily A member 4): biochemical pActivity 4.55
- PKM (pyruvate kinase M1/2): biochemical pActivity 5.65
